# miR-140-5p

Organism: Mus musculus
Source: TargetScan Mouse
Method: predicted from conserved seed matches in 3' UTRs; 8mer sites are usually the strongest, then 7mer-m8 and 7mer-A1

Predicted targets whose best site is 7mer-1a (43):
Acsl6, Aftph, Arl15, Bmp2k, Csrp2, Gm29394, Golt1b, Il1rapl1, Itgb3bp, Lonrf1, Lrrc75a, Magi2, Mapk4, Matr3, Mecom, Mier3, Myh9, Nectin3, Nfe2l2, Phf6, Ptbp3, Purb, Rap1b, Rasa2, Rbbp4,
Rc3h1, Ric1, Sbf1, Sel1l, Shf, Slc72a1, Spink1, Susd6, Tanc2, Tent5a, Tmem63c, Trim33, Ttyh1, Vcl, Wnk4, Ywhag, Ywhaq, Zhx1

Predicted targets whose best site is 7mer-m8 (190):
Abca1 Adam9 Adamts6 Adcy6 Adgrl4 Akirin2 Amer1 Amer2 Ank2 Ankib1 Ankrd52 Ap2m1 Arih1 Atg14 Atosa Bach1 Baz2b Bcl2l2 Bcl9 Bend4 Birc6 Bmp2 Bmp8a Cacna1c Cadm3
Calu Camk2n1 Ccdc85c Ccnj Ccnyl1 Cdh11 Celf1 Celf2 Cemip Creb3l1 Csk Ctcf Cyren Daam1 Dag1 Dcun1d3 Dedd2 Dennd2b Dnaaf2 Dnajc17 Dnm3 Dpysl2 Eif4g2 Elovl5 Emc6
Eml5 Entpd5 Epb41l2 Eps15 Erbin Fbn1 Fbn2 Fen1 Flrt2 Fndc5 Foxn2 Foxn3 Fras1 Fshb Fxr1 Galnt16 Gclm Gli3 Glrx5 Gm8439 Gm9881 Gng5 Gpr107 Gpr85 Grin3a
Grpel1 Gstz1 Gtf2a1 Gys1 Hand2 Hdac4 Hnrnph3 Homer2 Hs2st1 Hspa13 Igf1r Igsf3 Il18rap Immt Jag1 Lmnb1 Lsm14b Lysmd3 Map3k12 Mcoln3 Mfhas1 Mgat1 Mid2 Mipol1 Mpp2
Mtpn Naa20 Nav3 Ncoa1 Ndst1 Nfat5 Ngf Nid1 Nipal3 Nrip1 Nt5c1a Nup58 Osbpl6 Pakap Pax9 Pbrm1 Pde7a Pdgfra Pdik1l Pgcka1 Pgm3 Phactr2 Phldb2 Pin1 Pitx2
Plekhg3 Plod1 Ppargc1a Ppp1cc Ppp1r9a Ppp2r3a Pptc7 Prep Prox2 Prr14l Prss23 Ptp4a3 Rad21 Ralgps1 Rbm39 Rfx7 Ror1 Rps6ka3 S1pr1 Samtor Serpinc1 Sgcd Sh2b3 Siah1a Siah1b
Slc25a16 Slc30a5 Slc30a7 Slc38a2 Slc6a6 Slf2 Slmap Snx12 Snx2 Snx27 Socs7 Sox4 Spred1 Spry4 Stradb Strn Strn3 Sulf1 Tbc1d22b Tead1 Tent4a Thap11 Timm23 Tjp1 Tmem123
Tmod2 Tmod3 Top2b Trio Trmt11 Tsc22d2 Ttk Ttyh2 Ube2i Wbp1l Yes1 Zbtb10 Zeb1 Zfp281 Zfp652

Predicted targets whose best site is 8mer (96):
- Abraxas2 (BRISC complex subunit)
- Adam10 (a disintegrin and metallopeptidase domain 10)
- Adamts5 (ADAM metallopeptidase with thrombospondin type 1 motif 5)
- Aggf1 (angiogenic factor with G patch and FHA domains 1)
- Aopep (aminopeptidase O)
- Ascl1 (achaete-scute family bHLH transcription factor 1)
- Bcl2l1 (BCL2-like 1)
- Capn1 (calpain 1)
- Ccnq (cyclin Q)
- Cdhr3 (cadherin-related family member 3)
- Cdk2ap1rt (cyclin dependent kinase 2 associated protein 1 retrotransposed)
- Coro2a (coronin, actin binding protein 2A)
- Crot (carnitine O-octanoyltransferase)
- Cul3 (cullin 3)
- D030056L22Rik (RIKEN cDNA D030056L22 gene)
- D1Pas1 (DNA segment, Chr 1, Pasteur Institute 1)
- Dlgap1 (DLG associated protein 1)
- Dpp10 (dipeptidylpeptidase 10)
- Dtna (dystrobrevin alpha)
- Dync1li2 (dynein, cytoplasmic 1 light intermediate chain 2)
- Eeig1 (estrogen-induced osteoclastogenesis regulator 1)
- Egr2 (early growth response 2)
- Elavl2 (ELAV like RNA binding protein 2)
- Erc2 (ELKS/RAB6-interacting/CAST family member 2)
- Fgf9 (fibroblast growth factor 9)
- Foxp2 (forkhead box P2)
- Gigyf2 (GRB10 interacting GYF protein 2)
- Gpr161 (G protein-coupled receptor 161)
- Gucd1 (guanylyl cyclase domain containing 1)
- Hdac7 (histone deacetylase 7)
- Igfbp5 (insulin-like growth factor binding protein 5)
- Ipo7 (importin 7)
- Jade1 (jade family PHD finger 1)
- Kat2b (K(lysine) acetyltransferase 2B)
- Katnbl1 (katanin p80 subunit B like 1)
- Kbtbd13 (kelch repeat and BTB (POZ) domain containing 13)
- Kbtbd2 (kelch repeat and BTB (POZ) domain containing 2)
- Klf6 (Kruppel-like transcription factor 6)
- Klf9 (Kruppel-like transcription factor 9)
- Lcor (ligand dependent nuclear receptor corepressor)
- Lcp1 (lymphocyte cytosolic protein 1)
- Lrp4 (low density lipoprotein receptor-related protein 4)
- Magi1 (membrane associated guanylate kinase, WW and PDZ domain containing 1)
- Med13 (mediator complex subunit 13)
- Mfn1 (mitofusin 1)
- Mical3 (microtubule associated monooxygenase, calponin and LIM domain containing 3)
- Mmd (monocyte to macrophage differentiation-associated)
- Mpp3 (membrane protein, palmitoylated 3 (MAGUK p55 subfamily member 3))
- Msmp (microseminoprotein, prostate associated)
- Myo5a (myosin VA)
- Ncstn (nicastrin)
- Nlk (nemo like kinase)
- Nog (noggin)
- Npr3 (natriuretic peptide receptor 3)
- Nucks1 (nuclear casein kinase and cyclin-dependent kinase substrate 1)
- Numbl (numb-like)
- Ostm1 (osteopetrosis associated transmembrane protein 1)
- P2rx7 (purinergic receptor P2X, ligand-gated ion channel, 7)
- Pafah1b2 (platelet-activating factor acetylhydrolase, isoform 1b, subunit 2)
- Pld2 (phospholipase D2)
- Prkcq (protein kinase C, theta)
- Purg (purine-rich element binding protein G)
- Rac1 (Rac family small GTPase 1)
- Rad54l2 (RAD54 like 2 (S. cerevisiae))
- Rala (Ras like proto-oncogene A)
- Rgmb (repulsive guidance molecule family member B)
- Rhou (ras homolog family member U)
- Rnf19a (ring finger protein 19A)
- Septin2 (septin 2)
- Shroom3 (shroom family member 3)
- Sla2 (Src-like-adaptor 2)
- Slain1 (SLAIN motif family, member 1)
- Slc16a6 (solute carrier family 16 (monocarboxylic acid transporters), member 6)
- Smox (spermine oxidase)
- Srcap (Snf2-related CREBBP activator protein)
- Tgfbr1 (transforming growth factor, beta receptor I)
- Tmem260 (transmembrane protein 260)
- Tnfsf8 (tumor necrosis factor (ligand) superfamily, member 8)
- Tspan12 (tetraspanin 12)
- Tssk2 (testis-specific serine kinase 2)
- Ttyh3 (tweety family member 3)
- Ubap2 (ubiquitin-associated protein 2)
- Vcpip1 (valosin containing protein (p97)/p47 complex interacting protein 1)
- Vegfa (vascular endothelial growth factor A)
- Vezf1 (vascular endothelial zinc finger 1)
- Wnt11 (WNT family member 11)
- Wnt9a (WNT family member 9A)
- Xkr7 (XK related 7)
- Zbtb7a (zinc finger and BTB domain containing 7a)
- Zfp169 (zinc finger protein 169)
- Zfp292 (zinc finger protein 292)
- Zfp800 (zinc finger protein 800)
- Zfp827 (zinc finger protein 827)
- Zim1 (zinc finger, imprinted 1)
- Zkscan16 (zinc finger with KRAB and SCAN domains 16)
- Zswim6 (zinc finger SWIM-type containing 6)
